Phenotype: normal cell cycle regulation during cellular response to osmotic stress
Species: Schizosaccharomyces pombe
Database: PomBase single-locus phenotype annotations
Description: A cellular response phenotype observed in the vegetative growth phase of the life cycle in which the regulation of the mitotic cell cycle in response to osmotic stress is normal (i.e. indistinguishable from wild type). Normally, cell cycle progression is slowed or arrested transiently following exposure to osmotic stress.
Identifier: FYPO:0006720
Synonyms: normal cell cycle regulation during cellular response to osmotic stress during vegetative growth; normal cell cycle regulation in response to osmotic stress; normal mitotic cell cycle regulation during cellular response to osmotic stress
Parent terms: is a normal regulation of mitotic cell cycle

Genes whose perturbation gives this phenotype (1):
- cdr1 (serine/threonine protein kinase (NIM1 family) Cdr1/Nim1): cdr1delta (deletion, microscopy) PMID:28924043
